# scapuloperoneal spinal muscular atrophy

Organism: Danio rerio
Source: Alliance of Genome Resources disease annotations
Evidence codes: IEA electronic annotation

A motor neuron disease characterized by progressive scapuloperoneal atrophy and weakness, laryngeal palsy, congenital absence of muscles and in some cases developmental abnormalities of the bones that has material basis in heterozygous mutation in the TRPV4 gene on chromosome 12q24.11.

Associated genes (1):
- trpv4 (transient receptor potential cation channel, subfamily V, member 4): implicated via orthology, IEA based on TRPV4 (Hsa)

Identifier: DOID:0111552
Synonyms: neurogenic scapuloperoneal amyotrophy, New England type; scapuloperoneal form of spinal muscular atrophy; scapuloperoneal neuronopathy; spinal muscular atrophy, scapuloperoneal form; SPSMA
Parent terms: is a autosomal dominant disease; is a spinal muscular atrophy
